# hypogonadotropic hypogonadism 15 with or without anosmia

Organism: Xenopus tropicalis
Source: Alliance of Genome Resources disease annotations
Evidence codes: IEA electronic annotation

A hypogonadotropic hypogonadism that has material basis in mutation in the HS6ST1 gene on chromosome 2q14, sometimes in association with mutations in other genes.

Associated genes (1):
- hs6st1 (heparan sulfate 6-O-sulfotransferase 1): implicated via orthology, IEA based on HS6ST1 (Hsa)

Identifier: DOID:0090075
Synonyms: HH15
Parent terms: is a autosomal dominant disease; is a hypogonadotropic hypogonadism; is a Olfaction Disorders
